# positive regulation of toll-like receptor 4 signaling pathway

Organism: Sus scrofa
Source: Gene Ontology annotations
Aspect: biological process
Evidence codes: IBA biological aspect of ancestor; IEA electronic annotation

Any process that activates or increases the frequency, rate, or extent of toll-like receptor 4 signaling pathway.

Genes annotated directly (1):
- WDFY1 (WD repeat and FYVE domain containing 1): involved in, IBA; IEA

Genes annotated directly: involved in, IEA (6):
IFI35 PTPN22 F2RL1 TIRAP NR1H3 LBP

Identifier: GO:0034145
Synonyms: positive regulation of TLR4 signaling pathway; positive regulation of toll-like receptor 4 signalling pathway
Parent terms: is a regulation of toll-like receptor 4 signaling pathway; is a positive regulation of pattern recognition receptor signaling pathway
Regulates: positively regulates toll-like receptor 4 signaling pathway
